# GO0010613 positive regulation of cardiac muscle hypertrophy

Organism: Rattus norvegicus
Source: miEAA, miRWalk GO mature

microRNAs (3):
rno-miR-1-3p, rno-miR-206-3p, rno-miR-320-3p
